VLR(WBbt:0008265)
Caenorhabditis elegans, WormEnrichr library Anatomic Associations WormBase 2018

Set type: genes associated with an anatomical structure

Genes (10):
- elt-6 (Transcription factor elt-6)
- pes-1 (Forkhead box protein pes-1)
- pha-1 (F-box domain-containing protein;FTH domain-containing protein)
- lin-12 (lin-12/Notch intracellular domain)
- hlh-1 (Myoblast determination protein 1 homolog)
- egl-18 (Putative transcription factor egl-18)
- fkh-2 (Forkhead box protein fkh-2)
- sem-2 (Transcription factor sem-2)
- fozi-1 (Formin-homology and zinc finger domains protein 1)
- hlh-8 (Twist-related protein)
